starch binding
Arabidopsis thaliana, Gene Ontology annotations

Binding to starch.

Identifier: GO:2001070
Parent terms: is a polysaccharide binding
Aspect: molecular function
Evidence codes: IBA biological aspect of ancestor; IDA direct assay; IEA electronic annotation; IMP mutant phenotype

Genes annotated directly (6):
- LSF2 (dual specificity protein phosphatase (DsPTP1) family protein): enables, IDA PMID:22100529; IDA PMID:23832589; IBA
- SEX4 (dual specificity protein phosphatase (DsPTP1) family protein): enables, IBA
- AT1G42430 (inactive purple acid phosphatase-like protein): enables, IDA PMID:27207856; IMP PMID:27207856; IDA PMID:29681129; IDA PMID:35665549
- AT3G55760 (uncharacterized protein): enables, IDA PMID:27207856; IDA PMID:35665549
- AT1G27070 (5'-AMP-activated protein kinase-like protein): enables, IBA
- AT5G39790 (PROTEIN TARGETING TO STARCH (PTST)): enables, IDA PMID:25710501; IDA PMID:31694903; IBA

Genes annotated directly: enables, IEA (6):
AT5G01260, DPE2, F2KP, PWD, RNEE/G, SS3
